FOXP2 human tf ARCHS4 coexpression
Homo sapiens, Enrichr library ARCHS4 TFs Coexp

Set type: genes whose expression correlates most with the named gene across public RNA-seq samples
Resource: http://amp.pharm.mssm.edu/archs4

Genes (299):
AC002553.4, ACTG1P4, ACTL6B, ACVR2A, ADAM29, ADD2, ADGRB3, AKAP9, ALG10B, AMPH, ANK3, ANKRD42, ANKS1B, AP006285.1, AP006285.2, ARFIP1, ARID1B, ARMH2, ASXL3, ATAT1, AUTS2, B3GALNT1, BARHL2, BCL7A, BEX1,
BEX4, BRWD1, BTBD18, C11orf87, C22orf42, C2orf68, C8orf44-SGK3, CADPS, CAMTA1, CASD1, CBX3P3, CBX5, CCDC88A, CCDC90B, CD200, CDH18, CDIN1, CDKL1, CELF4, CEP15, CEP170, CHL1, CHRNA7, CLVS1, CNTN5,
COX5BP6, CRMP1, CSMD3, CSNK1A1P1, CTC-563A5.4, CTD-2521M24.4, CTD-2537I9.19, CTD-3006G17.2, CTNNA2, CXADR, DAAM1, DACH1, DCAF17, DCC, DHX9P1, DISP2, DMAC2L, DNAH2, DNER, DOK5, DPP10, DPP6, DPYSL2, DRAXIN, EBF1,
EFCAB6, EFCAB7, EFR3B, EIF4A2P2, ELAVL2, ELAVL4, ELMOD1, ENOX1, ERCC4, FAM13C, FAM47E, FAXC, FBXL20, FER, FIGN, FNBP1L, FOXA2, FOXD4L6, FSTL5, FZD3, GALNT8, GDAP1, GDI2P2, GNAQP1, GNG2,
GNG3, GPC2, GRIK1, GRIK2, GRK4, GSTA4, GTF2IRD2, GUCY1A2, HEATR5B, HS3ST5, INA, IQCN, IRGQ, KCNH6, KCNIP1, KHDRBS2, KIAA0408, KIF21A, KIF3A, KIF3C, KIR3DX1, KLF4P1, KLHL1, KLHL13, LGALS14,
LHX9, LIN52, LRP12, LRRC49, LSM11, MAP1B, MAP2, MAP3K13, MAP6, MARCHF6, MARVELD2, MGAT4C, MLLT11, MMAA, MORC2, MPLKIP, MTHFD2P1, MTUS2, MYT1, MYT1L, NCAM1, NDST3, NEGR1, NEMF, NHLH2,
NLGN4Y, NOVA1, NOVA2, NPFFR1, NR4A2, NREP, NUDT3, NYAP2, OFD1P7Y, PACRGL, PAK3, PAX6, PBX1, PBX3, PCDHB1, PCMT1, PDCD6IPP2, PDP1, PEG3, PGBD4, PGDP1, PGM2L1, PIGCP1, PKIA, PLPPR5,
PNMA8A, POGZ, POU3F2, PPP1R9A, PRKG2, PTPRD, PTPRG, PYY2, RAB3B, RAB3C, RAD54L2, RALGPS1, RALYL, RANBP17, RIMS1, RNF150, RP1-102G20.2, RP1-7G5.5, RP11-1267H10.2, RP11-278L15.6, RP11-2J18.1, RP11-359H18.2, RP11-382A20.3, RP11-390M11.1, RP11-447H19.3,
RP11-460G11.2, RP11-484L7.1, RP11-54D18.2, RP11-553K23.2, RP11-568G11.4, RP11-694I15.7, RP11-722G7.1, RRAGB, RTN1, RUFY3, RUNX1T1, SAMD3, SANBR, SCN3A, SCOC, SDHAP2, SERTAD4, SGIP1, SHISA6, SHOX, SLC7A14, SLITRK1, SLITRK5, SMIM11B, SMIM18,
SNX27, SOX11, SOX4, SPINK13, SRGAP1, ST8SIA1, ST8SIA2, STMN1, STMN2, STMP1, SVOP, TCEAL7, TCEANC, TENM1, TERF1P3, TFAP2B, TH, TIA1, TMEFF2, TMEM121B, TMEM178B, TMEM81, TMSB15A, TP53BP1, TRAPPC13P1,
TRIM51, TSHZ2, TSHZ3, TSPAN11, TTC3, TUB, TUBA1A, TULP4, TUSC3, UBE2E3, USP27X, USP49, VAT1L, VIPAS39, WIPF3, ZBTB20, ZC2HC1A, ZCCHC12, ZFHX4, ZFP1, ZFP28, ZFTA, ZKSCAN5, ZMAT4, ZNF268,
ZNF280B, ZNF284, ZNF382, ZNF414, ZNF436, ZNF443, ZNF529, ZNF562, ZNF570, ZNF583, ZNF606, ZNF610, ZNF626, ZNF66, ZNF662, ZNF674, ZNF684, ZNF713, ZNF74, ZNF833P, ZNF891, ZNF99, ZNHIT3, ZSCAN26
